Ets1 (Ets proto-oncogene 1, transcription factor) (part 4 of 4)
Mus musculus, TFLink, small- and large-scale evidence

Targets, continued:
Serpinb9b, Serpinb9c, Serpinc1, Serpine1, Serpine2, Serpinf1, Serpinh1, Serpini1, Sertad1, Sertad2, Sertad3, Sertad4, Sesn1, Sesn2, Sesn3, Sestd1, Set, Setd1a, Setd1b, Setd2, Setd3, Setd5, Setd6, Setd7, Setdb2,
Setmar, Setx, Sez6, Sez6l2, Sf1, Sf3a1, Sf3a2, Sf3a3, Sf3b1, Sf3b2, Sf3b3, Sf3b4, Sf3b6, Sfi1, Sfmbt1, Sfmbt2, Sfpq, Sfr1, Sfrp2, Sfswap, Sft2d1, Sft2d2, Sfta2, Sfxn1, Sfxn2,
Sfxn3, Sfxn4, Sfxn5, Sgca, Sgcb, Sgf29, Sgip1, Sgk1, Sgk3, Sgms1, Sgo1, Sgo2, Sgpl1, Sgpp1, Sgsh, Sgsm2, Sgsm3, Sgta, Sgtb, Sh2b1, Sh2b3, Sh2d1a, Sh2d1b1, Sh2d1b2, Sh2d2a,
Sh2d3c, Sh2d4b, Sh2d5, Sh2d6, Sh3bgr, Sh3bgrl, Sh3bgrl2, Sh3bgrl3, Sh3bp1, Sh3bp2, Sh3bp4, Sh3bp5, Sh3bp5l, Sh3gl1, Sh3gl3, Sh3glb1, Sh3glb2, Sh3kbp1, Sh3rf1, Sh3rf2, Sh3tc1, Sh3yl1, Shank1, Shank2, Shank3,
Sharpin, Shb, Shbg, Shc1, Shc4, Shcbp1, Shcbp1l, Shd, Shf, Shfl, Shisa3, Shisa5, Shisa6, Shisa7, Shisal2a, Shkbp1, Shld1, Shld2, Shmt1, Shmt2, Shoc1, Shoc2, Shox2, Shpk, Shprh,
Shq1, Shroom3, Siae, Siah1a, Siah1b, Siah2, Siah3, Sidt1, Sidt2, Siglec5, Siglecg, Siglech, Sigmar1, Sik1, Sik2, Sik3, Sike1, Sil1, Simc1, Sin3a, Sin3b, Sinhcaf, Sipa1, Sipa1l1, Sipa1l3,
Sir2l1, Siral2, Sirpb1c, Sirt1, Sirt2, Sirt3, Sirt4, Sirt6, Sirt7, Sis, Sit1, Siva1, Six5, Ska1, Ska2, Ska3, Skap1, Skap2, Ski, Skic2, Skic3, Skic8, Skida1, Skil, Skint11,
Skint5, Skint9, Skp1, Skp2, Sla, Sla2, Slain1, Slain2, Slamf1, Slamf6, Slamf7, Slamf8, Slamf9, Slbp, Slc10a2, Slc10a3, Slc10a7, Slc11a1, Slc11a2, Slc12a2, Slc12a4, Slc12a5, Slc12a6, Slc12a7, Slc12a8,
Slc12a9, Slc13a4, Slc14a1, Slc15a2, Slc15a3, Slc15a4, Slc15a5, Slc16a1, Slc16a12, Slc16a13, Slc16a3, Slc16a5, Slc16a6, Slc16a7, Slc17a1, Slc17a3, Slc17a4, Slc17a5, Slc17a7, Slc17a8, Slc17a9, Slc18a2, Slc19a1, Slc19a2, Slc1a2,
Slc1a4, Slc1a5, Slc20a1, Slc20a2, Slc22a14, Slc22a15, Slc22a21, Slc22a22, Slc22a23, Slc22a3, Slc22a4, Slc22a5, Slc23a1, Slc23a2, Slc23a3, Slc23a4, Slc25a1, Slc25a10, Slc25a11, Slc25a12, Slc25a14, Slc25a15, Slc25a16, Slc25a17, Slc25a19,
Slc25a20, Slc25a21, Slc25a22, Slc25a23, Slc25a24, Slc25a25, Slc25a26, Slc25a27, Slc25a28, Slc25a29, Slc25a3, Slc25a30, Slc25a32, Slc25a34, Slc25a35, Slc25a36, Slc25a38, Slc25a39, Slc25a4, Slc25a40, Slc25a42, Slc25a43, Slc25a44, Slc25a45, Slc25a46,
Slc25a5, Slc25a51, Slc25a53, Slc26a1, Slc26a11, Slc26a2, Slc26a4, Slc26a5, Slc26a6, Slc27a1, Slc27a4, Slc28a2, Slc28a2b, Slc29a1, Slc29a2, Slc29a3, Slc2a1, Slc2a13, Slc2a2, Slc2a3, Slc2a4, Slc2a5, Slc2a6, Slc2a7, Slc2a9,
Slc30a1, Slc30a2, Slc30a3, Slc30a4, Slc30a5, Slc30a6, Slc30a7, Slc30a9, Slc31a1, Slc31a2, Slc33a1, Slc33a2, Slc35a1, Slc35a2, Slc35a3, Slc35a4, Slc35a5, Slc35b1, Slc35b2, Slc35b3, Slc35b4, Slc35c1, Slc35d1, Slc35d2, Slc35e1,
Slc35e2, Slc35e3, Slc35e4, Slc35f2, Slc35f4, Slc35f5, Slc35f6, Slc35g1, Slc35g2, Slc35h1, Slc36a1, Slc37a1, Slc37a2, Slc37a3, Slc37a4, Slc38a1, Slc38a10, Slc38a11, Slc38a12, Slc38a2, Slc38a3, Slc38a6, Slc38a7, Slc38a8, Slc38a9,
Slc39a1, Slc39a10, Slc39a11, Slc39a13, Slc39a14, Slc39a3, Slc39a4, Slc39a5, Slc39a6, Slc39a7, Slc39a8, Slc39a9, Slc3a1, Slc3a2, Slc40a1, Slc41a1, Slc41a2, Slc41a3, Slc43a1, Slc43a2, Slc43a3, Slc44a1, Slc45a3, Slc45a4, Slc46a1,
Slc46a3, Slc47a2, Slc48a1, Slc49a3, Slc49a4, Slc4a1, Slc4a10, Slc4a11, Slc4a1ap, Slc4a2, Slc4a5, Slc4a7, Slc4a8, Slc50a1, Slc51a, Slc52a2, Slc52a3, Slc5a11, Slc5a12, Slc5a2, Slc5a3, Slc5a6, Slc5a9, Slc60a1, Slc60a2a,
Slc60a2b, Slc60a2c, Slc61a1, Slc66a1, Slc66a2, Slc66a3, Slc67a1, Slc67a2, Slc68a1, Slc68a2, Slc6a12, Slc6a19, Slc6a20a, Slc6a21, Slc6a4, Slc6a6, Slc6a8, Slc6a9, Slc71a2, Slc72a1, Slc75a1, Slc7a1, Slc7a10, Slc7a11, Slc7a15,
Slc7a5, Slc7a6, Slc7a6os, Slc7a7, Slc7a8, Slc8b1, Slc9a1, Slc9a5, Slc9a6, Slc9a7, Slc9a8, Slc9a9, Slc9b2, Slc9c1, Slc9d1, Slco1a5, Slco1a6, Slco1a7, Slco1b2, Slco2b1, Slco3a1, Slco4a1, Slco5a1, Slf1, Slf2,
Slfn1, Slfn14, Slfn2, Slfn3, Slfn4, Slfn5, Slfn8, Slfn9, Slirp, Slit1, Slit2, Slk, Slmap, Slpi, Sltm, Slu7, Slurp2, Slx1b, Slx4, Slx4ip, Slx9, Smad1, Smad2, Smad3, Smad4,
Smad5, Smad6, Smad7, Smagp, Smap1, Smap2, Smarca4, Smarca5, Smarcad1, Smarcal1, Smarcb1, Smarcc1, Smarcc2, Smarcd1, Smarcd2, Smarcd3, Smarce1, Smbd1, Smc1a, Smc2, Smc3, Smc4, Smc5, Smc6, Smchd1,
Smco3, Smco4, Smcr8, Smdt1, Smg1, Smg5, Smg6, Smg7, Smg8, Smg9, Smim1, Smim10l1, Smim11, Smim12, Smim13, Smim14, Smim17, Smim18, Smim19, Smim20, Smim24, Smim26, Smim29, Smim3, Smim30,
Smim33, Smim35, Smim40, Smim41, Smim43, Smim5, Smim7, Smim8, Smn1, Smndc1, Smok2b, Smox, Smpd1, Smpd2, Smpd3, Smpd4, Smpd5, Smpdl3a, Smpdl3b, Smpx, Sms, Smtn, Smu1, Smurf1, Smurf2,
Smyd1, Smyd2, Smyd3, Smyd4, Smyd5, Snai1, Snai3, Snap23, Snap29, Snap47, Snapc1, Snapc2, Snapc3, Snapc4, Snapc5, Snapin, Snca, Sncb, Snd1, Snf8, Snhg16, Snip1, Snn, Snrk, Snrnp200,
Snrnp25, Snrnp27, Snrnp35, Snrnp40, Snrnp48, Snrnp70, Snrpa, Snrpa1, Snrpb, Snrpb2, Snrpc, Snrpd1, Snrpd2, Snrpd3, Snrpe, Snrpf, Snrpg, Snrpn, Snta1, Sntb1, Sntb2, Snu13, Snupn, Snw1, Snx1,
Snx10, Snx11, Snx12, Snx13, Snx14, Snx15, Snx16, Snx17, Snx18, Snx19, Snx20, Snx21, Snx22, Snx25, Snx27, Snx29, Snx3, Snx30, Snx31, Snx32, Snx33, Snx4, Snx5, Snx6, Snx7,
Snx8, Snx9, Soat1, Soat2, Socs1, Socs2, Socs3, Socs4, Socs5, Socs6, Socs7, Sod1, Sod2, Son, Sorbs1, Sorbs2, Sorbs3, Sorcs2, Sord, Sorl1, Sort1, Sos1, Sos2, Sostdc1, Sowaha,
Sowahb, Sowahc, Sox12, Sox13, Sox17, Sox21, Sox30, Sox4, Sox5, Sox6, Sox8, Sp1, Sp100, Sp110, Sp2, Sp3, Sp4, Sp6, Sp9, Spa17, Spaca6, Spaca7, Spaca7b, Spaca9, Spag1,
Spag4, Spag5, Spag6, Spag7, Spag8, Spag9, Spart, Spast, Spata1, Spata13, Spata17, Spata2, Spata20, Spata21, Spata24, Spata2l, Spata31d1e, Spata31e2, Spata33, Spata4, Spata45, Spata46, Spata6, Spata6l, Spata7,
Spatc1, Spats1, Spats2, Spats2l, Spc24, Spc25, Spcs1, Spcs2, Spcs3, Spdl1, Spdya, Spdye4a, Spdye4b, Spdye4c, Specc1, Specc1l, Speer1d, Speer3, Speer4e2, Spef1, Spef1l, Spef2, Speg, Spem2, Spesp1,
Spg11, Spg21, Spg7, Sphk1, Sphk2, Spi1, Spib, Spice1, Spidr, Spin1, Spin2c, Spin4, Spindoc, Spink10, Spink13, Spink2, Spink4, Spink5, Spink8, Spint2, Spire1, Spire2, Spmap2, Spmap2l, Spmip10,
Spmip2, Spmip7, Spn, Spns1, Spns2, Spns3, Spo11, Spocd1, Spon2, Spop, Spopl, Spout1, Spp1, Sppl2a, Sppl2b, Sppl3, Spr, Spred1, Spred2, Spred3, Spring1, Sprr1a, Sprr2b, Sprtn, Spry1,
Spry2, Spry4, Spryd3, Spryd4, Spryd7, Spsb1, Spsb2, Spsb3, Spsb4, Spta1, Sptan1, Sptb, Sptbn1, Sptbn4, Sptlc1, Sptlc2, Sptlc3, Sptssa, Spty2d1, Sqor, Sqstm1, Sra1, Srbd1, Src, Srcap,
Srcin1, Srd5a1, Srd5a3, Srebf1, Srebf2, Srek1ip1, Srf, Srfbp1, Srgap1, Srgap2, Srgn, Sri, Srl, Srm, Srp14, Srp19, Srp54a, Srp68, Srp72, Srp9, Srpk1, Srpk2, Srpk3, Srpra, Srprb,
Srr, Srrd, Srrm1, Srrm2, Srrm3, Srrm4, Srrt, Srsf1, Srsf10, Srsf11, Srsf2, Srsf3, Srsf4, Srsf5, Srsf6, Srsf7, Srsf9, Srxn1, Ss18, Ss18l1, Ss18l2, Ssb, Ssbp1, Ssbp2, Ssbp3,
Ssc4d, Ssc5d, Ssh1, Ssh2, Ssmem1, Ssna1, Sspn, Sspo, Ssr1, Ssr2, Ssr3, Ssr4, Ssrp1, Ssu72, Ssx2ip, St13, St14, St18, St3gal2, St3gal3, St3gal4, St3gal6, St6gal1, St6galnac2, St6galnac3,
St6galnac4, St6galnac6, St7, St7l, St8sia1, St8sia4, St8sia6, Stab1, Stab2, Stac2, Stac3, Stag1, Stag2, Stag3, Stam, Stam2, Stambp, Stambpl1, Stap1, Stap2, Stard10, Stard13, Stard3, Stard3nl, Stard4,
Stard5, Stard6, Stard7, Stard9, Stat3, Stat5a, Stat5b, Stat6, Stau1, Stau2, Stbd1, Stc1, Stc2, Steap3, Stil, Stim1, Stim2, Stimate, Sting1, Stip1, Stk10, Stk11, Stk11ip, Stk16, Stk17b,
Stk24, Stk25, Stk26, Stk3, Stk32c, Stk35, Stk36, Stk38, Stk38l, Stk4, Stk40, Stkld1, Stmn1, Stn1, Stoml1, Stoml2, Ston1, Ston2, Stox1, Stpg1, Stpg2, Stra6, Stra6l, Stra8, Strada,
Stradb, Strap, Strbp, Strc, Strip1, Strip2, Strn, Strn3, Strn4, Stt3a, Stt3b, Stub1, Stum, Stx11, Stx12, Stx16, Stx17, Stx18, Stx1a, Stx2, Stx4a, Stx5a, Stx6, Stx7, Stx8,
Stxbp1, Stxbp2, Stxbp3, Stxbp4, Stxbp5, Styk1, Styx, Styxl1, Sub1, Sucla2, Suclg1, Suclg2, Suco, Suds3, Sufu, Sugct, Sugp1, Sugp2, Sugt1, Sulf1, Sulf2, Sult1c2, Sult2b1, Sult6b2, Sumf1,
Sumf2, Sumo1, Sumo2, Sumo3, Sun1, Sun2, Suox, Supt16, Supt20, Supt3, Supt4a, Supt5, Supt6, Supt7l, Supv3l1, Surf1, Surf2, Surf4, Surf6, Susd1, Susd2, Susd3, Susd6, Suv39h1, Suv39h2,
Suz12, Sv2a, Sva, Sval2, Svbp, Svil, Svop, Svs3a, Swap70, Swi5, Swsap1, Swt1, Syap1, Syce2, Sycp2, Sycp2l, Syde2, Syf2, Syk, Sympk, Syn2, Syncrip, Syndig1l, Syne2, Syne3,
Syngap1, Syngr1, Syngr2, Syngr4, Synj1, Synj2, Synj2bp, Synm, Synpo, Synrg, Syp, Sypl1, Sypl2, Sys1, Syt1, Syt11, Syt12, Syt2, Syt3, Syt5, Syt7, Syt9, Sytl1, Sytl2, Sytl3,
Sytl4, Syvn1, Szrd1, Szt2, Taar1, Taar7b, Taar7e, Tab1, Tab2, Tab3, Tac1, Tac4, Tacc1, Tacc2, Tacc3, Taco1, Tacstd2, Tada1, Tada2a, Tada2b, Tada3, Taf1, Taf10, Taf11, Taf12,
Taf13, Taf15, Taf1a, Taf1b, Taf1c, Taf1d, Taf3, Taf4, Taf4b, Taf5, Taf5l, Taf6, Taf6l, Taf7, Taf8, Taf9, Taf9b, Tafa2, Tafa3, Tafa4, Tagap, Tagln2, Tal1, Taldo1, Tamalin,
Tamm41, Tanc1, Tanc2, Tango2, Tango6, Tank, Taok1, Taok2, Taok3, Tap1, Tap2, Tapbp, Tapbpl, Tapt1, Tarbp1, Tarbp2, Tardbp, Tars1, Tars2, Tars3, Tas1r1, Tas1r3, Tas2r103, Tas2r115, Tas2r116,
Tas2r124, Tas2r13, Tas2r136, Tas2r137, Tas2r140, Tas2r143, Tasl2, Tasor, Tasor2, Tasp1, Tatdn1, Tatdn2, Tatdn3, Tax1bp1, Tax1bp3, Taz, Tbata, Tbc1d1, Tbc1d10a, Tbc1d10b, Tbc1d10c, Tbc1d12, Tbc1d13, Tbc1d14, Tbc1d15,
Tbc1d16, Tbc1d17, Tbc1d19, Tbc1d2, Tbc1d20, Tbc1d22a, Tbc1d22b, Tbc1d23, Tbc1d24, Tbc1d25, Tbc1d2b, Tbc1d31, Tbc1d32, Tbc1d4, Tbc1d5, Tbc1d7, Tbc1d8, Tbc1d8b, Tbc1d9, Tbc1d9b, Tbca, Tbcb, Tbcc, Tbccd1, Tbcd,
Tbce, Tbcel, Tbck, Tbk1, Tbkbp1, Tbl1x, Tbl1xr1, Tbl2, Tbl3, Tbp, Tbpl1, Tbr1, Tbrg1, Tbrg4, Tbx1, Tbx10, Tbx15, Tbx19, Tbx21, Tbx5, Tbx6, Tbxas1, Tc2n, Tcaf2, Tcaim,
Tcam1, Tcea1, Tcea2, Tceal1, Tceal8, Tceal9, Tceanc, Tceanc2, Tcerg1, Tcf12, Tcf19, Tcf23, Tcf24, Tcf25, Tcf3, Tcf4, Tcf7, Tcf7l2, Tchp, Tcirg1, Tcn2, Tcof1, Tcp1, Tcp11, Tcp11l1,
Tcp11l2, Tcta, Tcte2, Tcte3, Tctn1, Tctn3, Tdg, Tdh, Tdp1, Tdp2, Tdrd1, Tdrd3, Tdrd5, Tdrd7, Tdrd9, Tdrkh, Tdrp, Tead2, Tead3, Tec, Tecpr1, Tecpr2, Tecr, Tedc1, Tedc2,
Teddm1a, Teddm2, Tef, Tefm, Tekt5, Telo2, Ten1, Tenm4, Tent2, Tent4a, Tent4b, Tent5a, Tent5b, Tent5c, Tent5d, Tep1, Tepsin, Terb1, Terb2, Terf1, Terf2, Terf2ip, Tert, Tes, Tesc,
Tesk1, Tesk2, Tesmin, Tespa1, Tet1, Tet2, Tet3, Tex10, Tex14, Tex15, Tex19.2, Tex2, Tex22, Tex261, Tex264, Tex30, Tex48, Tex52, Tex54, Tex9, Tfam, Tfap4, Tfb1m, Tfb2m, Tfcp2,
Tfdp1, Tfdp2, Tfe3, Tfeb, Tff1, Tff3, Tfg, Tfip11, Tfpi, Tfpt, Tfr2, Tfrc, Tg, Tgds, Tgfa, Tgfb1, Tgfb1i1, Tgfb3, Tgfbr1, Tgfbr2, Tgfbr3, Tgfbrap1, Tgif1, Tgif2, Tgm4,
Tgm5, Tgm7, Tgs1, Tgtp1, Tgtp2, Th, Tha1, Thada, Thap1, Thap11, Thap12, Thap2, Thap3, Thap4, Thap7, Thbd, Thbs1, Thbs3, Them4, Them6, Themis, Themis2, Thg1l, Thnsl1, Thnsl2,
Thoc1, Thoc2, Thoc3, Thoc6, Thoc7, Thop1, Thra, Thrap3, Thrb, Thrsp, Thsd1, Thsd4, Thsd7a, Thsd7b, Thtpa, Thumpd1, Thumpd2, Thumpd3, Thy1, Thyn1, Tia1, Tial1, Tiam1, Tiam2, Ticam1,
Ticam2, Ticrr, Tie1, Tifab, Tigar, Tigd2, Tigd3, Tigd5, Tigit, Timcc, Timd2, Timd4, Timeless, Timm10, Timm10b, Timm13, Timm17a, Timm17b, Timm21, Timm22, Timm23, Timm29, Timm44, Timm50, Timm8a1,
Timm8b, Timm9, Timmdc1, Timp1, Tinf2, Tiparp, Tipin, Tiprl, Tirap, Tjap1, Tjp2, Tjp3, Tk1, Tk2, Tkfc, Tkt, Tlcd1, Tlcd2, Tlcd3a, Tlcd3b, Tlcd4, Tlcd5, Tle1, Tle2, Tle3,
Tle4, Tle5, Tle6, Tle7, Tlk1, Tlk2, Tll1, Tln1, Tlnrd1, Tlr1, Tlr12, Tlr4, Tlr5, Tlr6, Tlr9, Tm2d1, Tm2d2, Tm2d3, Tm4sf1, Tm4sf19, Tm4sf20, Tm4sf5, Tm6sf2, Tm7sf2, Tm7sf3,
Tm9sf1, Tm9sf2, Tm9sf3, Tm9sf4, Tma16, Tma7, Tmbim1, Tmbim4, Tmbim6, Tmc3, Tmc5, Tmc6, Tmc8, Tmcc1, Tmcc2, Tmcc3, Tmco1, Tmco4, Tmco6, Tmed1, Tmed10, Tmed2, Tmed3, Tmed4, Tmed5,
Tmed7, Tmed8, Tmed9, Tmem100, Tmem101, Tmem106a, Tmem106b, Tmem106c, Tmem107, Tmem109, Tmem11, Tmem115, Tmem116, Tmem117, Tmem120a, Tmem120b, Tmem121b, Tmem123, Tmem125, Tmem126a, Tmem126b, Tmem127, Tmem128, Tmem129, Tmem131,
Tmem131l, Tmem132a, Tmem135, Tmem138, Tmem139, Tmem140, Tmem143, Tmem144, Tmem147, Tmem14a, Tmem14c, Tmem150a, Tmem150b, Tmem151a, Tmem154, Tmem156, Tmem158, Tmem160, Tmem161a, Tmem161b, Tmem163, Tmem164, Tmem165, Tmem167, Tmem167b,
Tmem168, Tmem169, Tmem170, Tmem170b, Tmem175, Tmem176a, Tmem176b, Tmem177, Tmem178b, Tmem179b, Tmem18, Tmem183a, Tmem184b, Tmem184c, Tmem185a, Tmem185b, Tmem186, Tmem19, Tmem191, Tmem192, Tmem198, Tmem198b, Tmem201, Tmem202, Tmem203,
Tmem204, Tmem205, Tmem208, Tmem209, Tmem210, Tmem214, Tmem216, Tmem217, Tmem217b, Tmem218, Tmem219, Tmem220, Tmem221, Tmem222, Tmem223, Tmem229b, Tmem230, Tmem231, Tmem232, Tmem234, Tmem237, Tmem238l, Tmem239, Tmem240, Tmem242,
Tmem245, Tmem247, Tmem248, Tmem253, Tmem256, Tmem258, Tmem259, Tmem26, Tmem260, Tmem263, Tmem266, Tmem267, Tmem268, Tmem269, Tmem270, Tmem273, Tmem278, Tmem33, Tmem35b, Tmem37, Tmem38a, Tmem38b, Tmem39a, Tmem39b, Tmem40,
Tmem41a, Tmem41b, Tmem42, Tmem43, Tmem44, Tmem45a, Tmem50a, Tmem50b, Tmem53, Tmem54, Tmem59, Tmem59l, Tmem60, Tmem62, Tmem63a, Tmem63b, Tmem64, Tmem65, Tmem67, Tmem68, Tmem69, Tmem70, Tmem71, Tmem79, Tmem80,
Tmem81, Tmem82, Tmem86a, Tmem86b, Tmem87a, Tmem87b, Tmem89, Tmem8b, Tmem9, Tmem91, Tmem94, Tmem97, Tmem9b, Tmf1, Tmie, Tmigd1, Tmigd3, Tmod1, Tmod3, Tmod4, Tmpo, Tmppe, Tmprss11a, Tmprss3, Tmprss4,
Tmprss6, Tmprss7, Tmprss9, Tmsb10, Tmsb4x, Tmt1a, Tmt1a2, Tmt1a3, Tmtc1, Tmtc2, Tmtc3, Tmtc4, Tmub1, Tmub2, Tmx1, Tmx2, Tmx3, Tmx4, Tnf, Tnfaip1, Tnfaip2, Tnfaip3, Tnfaip6, Tnfaip8, Tnfaip8l1,
Tnfaip8l2, Tnfaip8l3, Tnfrsf10b, Tnfrsf11a, Tnfrsf12a, Tnfrsf13b, Tnfrsf13c, Tnfrsf14, Tnfrsf18, Tnfrsf19, Tnfrsf1a, Tnfrsf1b, Tnfrsf21, Tnfrsf22, Tnfrsf23, Tnfrsf25, Tnfrsf26, Tnfrsf4, Tnfrsf8, Tnfrsf9, Tnfsf10, Tnfsf13b, Tnfsf14, Tnfsf8, Tnfsf9,
Tnik, Tnip1, Tnip2, Tnip3, Tnk1, Tnk2, Tnks, Tnks2, Tnn, Tnni1, Tnni2, Tnni3, Tnni3k, Tnnt1, Tnnt2, Tnpo1, Tnpo2, Tnpo3, Tnrc18, Tnrc6a, Tnrc6b, Tnrc6c, Tns1, Tns2, Tns4,
Tob1, Tob2, Toe1, Togaram1, Togaram2, Tollip, Tom1, Tom1l1, Tom1l2, Tomm20, Tomm22, Tomm34, Tomm40, Tomm40l, Tomm5, Tomm6, Tomm7, Tomm70a, Tomt, Top1, Top1mt, Top2a, Top2b, Top3a, Top3b,
Top6bl, Topaz1, Topbp1, Topors, Tor1a, Tor1aip1, Tor1aip2, Tor1b, Tor2a, Tor3a, Tor4a, Tox, Tox4, Tpcn1, Tpcn2, Tpd52, Tpd52l2, Tpgs1, Tpgs2, Tph1, Tph2, Tpi1, Tpk1, Tpm1, Tpm2,
Tpm3, Tpm4, Tpmt, Tpo, Tpp1, Tpp2, Tppp, Tpr, Tpra1, Tprg1l, Tprkb, Tprn, Tpsab1, Tpst1, Tpst2, Tpt1, Tpx2, Tra2a, Tra2b, Trabd, Tradd, Traf1, Traf2, Traf3, Traf3ip2,
Traf3ip3, Traf4, Traf5, Traf6, Traf7, Trafd1, Traip, Traj13, Traj15, Traj16, Traj27, Traj28, Traj35, Traj37, Traj4, Traj42, Traj47, Traj7, Trak2, Tram1, Tram2, Trap1, Trappc1, Trappc10, Trappc11,
Trappc12, Trappc13, Trappc14, Trappc2, Trappc2b, Trappc2l, Trappc3, Trappc4, Trappc5, Trappc6a, Trappc6b, Trappc8, Trappc9, Trat1, Trav1, Trav13-5, Trav14d-3-dv8, Trav14n-3, Trav4-4-dv10, Trav8d-2, Trav8n-2, Trbj1-1, Trbj1-2, Trbj1-6, Trbj1-7,
Trbj2-1, Trbj2-2, Trbv1, Trbv12-1, Trbv12-2, Trbv13-1, Trbv13-2, Trbv15, Trbv19, Trbv2, Trbv23, Trbv3, Trbv31, Trbv5, Trcg1, Trdmt1, Trem1, Trem2, Treml2, Treml4, Treml6, Trex1, Trf, Trgv2, Trgv3,
Trgv6, Trgv7, Triap1, Trib1, Trib2, Trib3, Trim10, Trim11, Trim12a, Trim12c, Trim13, Trim14, Trim16, Trim17, Trim2, Trim21, Trim23, Trim24, Trim25, Trim26, Trim27, Trim28, Trim3, Trim30a, Trim30b,
Trim30d, Trim32, Trim34a, Trim34b, Trim35, Trim36, Trim37, Trim39, Trim41, Trim44, Trim45, Trim46, Trim47, Trim5, Trim52, Trim56, Trim58, Trim59, Trim6, Trim67, Trim68, Trim69, Trim7, Trim72, Trim8,
Triml2, Trio, Triobp, Trip10, Trip11, Trip12, Trip13, Trip4, Trip6, Trir, Trit1, Trmo, Trmt1, Trmt10a, Trmt10b, Trmt10c, Trmt11, Trmt112, Trmt13, Trmt1l, Trmt2a, Trmt2b, Trmt44, Trmt5, Trmt6,
Trmt61a, Trmu, Trnau1ap, Trnp1, Trnt1, Troap, Trp53, Trp53bp1, Trp53bp2, Trp53i11, Trp53i13, Trp53inp1, Trp53inp2, Trp53rka, Trp53rkb, Trpa1, Trpc1, Trpc3, Trpc4ap, Trpc7, Trpm1, Trpm2, Trpm4, Trpm5, Trpm7,
Trpm8, Trps1, Trpt1, Trpv1, Trpv2, Trpv4, Trrap, Trub1, Trub2, Tsacc, Tsc1, Tsc2, Tsc22d1, Tsc22d2, Tsc22d3, Tsc22d4, Tsen15, Tsen2, Tsen34, Tsen54, Tsfm, Tsg101, Tsga10, Tsga10ip, Tsga13,
Tshb, Tshr, Tshz1, Tshz2, Tsku, Tsn, Tsnax, Tsnaxip1, Tspan1, Tspan11, Tspan13, Tspan14, Tspan15, Tspan17, Tspan2, Tspan3, Tspan32, Tspan4, Tspan5, Tspan6, Tspan8, Tspan9, Tspear, Tspo, Tspo2,
Tspoap1, Tspyl1, Tspyl2, Tspyl3, Tspyl4, Tsr1, Tsr2, Tsr3, Tssc4, Tssk6, Tst, Tstd1, Tstd2, Tstd3, Ttbk2, Ttc1, Ttc13, Ttc14, Ttc16, Ttc17, Ttc19, Ttc21a, Ttc21b, Ttc22, Ttc23l,
Ttc27, Ttc28, Ttc32, Ttc33, Ttc34, Ttc38, Ttc39a, Ttc39b, Ttc39c, Ttc39d, Ttc4, Ttc41, Ttc5, Ttc6, Ttc7, Ttc8, Ttc9, Ttc9b, Ttc9c, Ttf1, Ttf2, Tti1, Tti2, Ttk, Ttl,
Ttll1, Ttll10, Ttll11, Ttll12, Ttll13, Ttll4, Ttll5, Ttll6, Ttll7, Ttll9, Ttn, Ttpa, Ttpal, Ttyh1, Ttyh2, Ttyh3, Tuba1a, Tuba1b, Tuba1c, Tuba4a, Tuba8, Tubb1, Tubb2a, Tubb4b, Tubb5,
Tubd1, Tube1, Tubg1, Tubg2, Tubgcp2, Tubgcp3, Tubgcp4, Tubgcp5, Tubgcp6, Tufm, Tuft1, Tulp2, Tulp3, Tulp4, Tusc2, Tusc3, Tut1, Tut4, Tut7, Tvp23a, Tvp23b, Twf1, Twf2, Twnk, Twsg1,
Txk, Txlna, Txlnb, Txlng, Txn1, Txn2, Txndc11, Txndc12, Txndc15, Txndc16, Txndc17, Txndc5, Txndc8, Txndc9, Txnip, Txnl1, Txnl4a, Txnl4b, Txnrd1, Txnrd2, Txnrd3, Tymp, Tyms, Tyro3, Tyrobp,
Tysnd1, Tyw1, Tyw2, Tyw3, Tyw5, Tzmp1, U2af1, U2af1l4, U2af2, U2surp, U90926, Uap1, Uap1l1, Uba1, Uba2, Uba3, Uba5, Uba52, Uba6, Uba7, Ubac1, Ubac2, Ubald1, Ubald2, Ubap1,
Ubap2, Ubap2l, Ubash3a, Ubash3b, Ubb, Ubc, Ube2a, Ube2b, Ube2c, Ube2d1, Ube2d2a, Ube2d2b, Ube2d3, Ube2e1, Ube2e2, Ube2e3, Ube2f, Ube2g1, Ube2g2, Ube2h, Ube2i, Ube2j1, Ube2j2, Ube2k, Ube2l3,
Ube2l6, Ube2m, Ube2n, Ube2o, Ube2q1, Ube2q2, Ube2ql1, Ube2r2, Ube2s, Ube2t, Ube2u, Ube2v1, Ube2v2, Ube2w, Ube2z, Ube3a, Ube3b, Ube3c, Ube3d, Ube4a, Ube4b, Ubfd1, Ubiad1, Ubl3, Ubl4a,
Ubl5, Ubl7, Ublcp1, Ubn1, Ubn2, Ubox5, Ubp1, Ubqln1, Ubqln3, Ubqln4, Ubr1, Ubr2, Ubr3, Ubr4, Ubr5, Ubr7, Ubtd1, Ubtd2, Ubxn1, Ubxn10, Ubxn11, Ubxn2a, Ubxn2b, Ubxn4, Ubxn6,
Ubxn7, Ubxn8, Uchl1, Uchl3, Uchl5, Uck1, Uck2, Uckl1, Ucn2, Ucn3, Ucp2, Uevld, Ufc1, Ufd1, Ufl1, Ufm1, Ufsp1, Ufsp2, Ugcg, Ugdh, Uggt1, Uggt2, Ugp2, Ugt1a1, Ugt1a6a,
Ugt1a6b, Ugt2a2, Uhmk1, Uhrf1, Uhrf2, Uimc1, Ulbp1, Ulk1, Ulk2, Ulk3, Ulk4, Umad1, Umps, Unc119, Unc119b, Unc13a, Unc13b, Unc13d, Unc45a, Unc45b, Unc50, Unc5a, Unc5b, Unc5c, Unc5cl,
Unc79, Unc80, Unc93b1, Ung, Unk, Unkl, Uox, Upb1, Upf1, Upf2, Upf3a, Upf3b, Upk1a, Upk3bl, Upp1, Upp2, Uprt, Uqcc1, Uqcc2, Uqcc3, Uqcc4, Uqcc5, Uqcc6, Uqcr10, Uqcr11,
Uqcrc1, Uqcrc2, Uqcrfs1, Uqcrh, Uqcrq, Urb1, Urb2, Urgcp, Uri1, Urm1, Urod, Uros, Usb1, Use1, Usf1, Usf2, Usf3, Ush1c, Ush1g, Uso1, Usp1, Usp10, Usp11, Usp12, Usp14,
Usp15, Usp16, Usp17lc, Usp18, Usp19, Usp2, Usp20, Usp21, Usp22, Usp24, Usp25, Usp27x, Usp28, Usp3, Usp30, Usp31, Usp32, Usp33, Usp34, Usp35, Usp36, Usp37, Usp38, Usp39, Usp4,
Usp40, Usp42, Usp43, Usp44, Usp45, Usp46, Usp47, Usp48, Usp5, Usp50, Usp53, Usp54, Usp6nl, Usp8, Usp9x, Uspl1, Utp11, Utp14a, Utp14b, Utp15, Utp18, Utp20, Utp23, Utp25, Utp3,
Utp4, Utp6, Uts2r, Uty, Uvrag, Uvssa, Uxs1, Uxt, Vac14, Vamp1, Vamp2, Vamp3, Vamp4, Vamp5, Vamp8, Vangl1, Vangl2, Vapa, Vapb, Vars1, Vars2, Vash1, Vasn, Vasp, Vat1,
Vat1l, Vav1, Vav2, Vav3, Vbp1, Vcam1, Vcan, Vcf1, Vcf2, Vcl, Vcp, Vcpip1, Vcpkmt, Vdac1, Vdac2, Vdac3, Vdr, Vegfa, Vegfb, Vegfc, Vezf1, Vezt, Vgf, Vgll4, Vhl,
Vim, Vipas39, Vipr1, Vipr2, Virma, Vit, Vkorc1, Vkorc1l1, Vldlr, Vma12, Vma21, Vma22, Vmac, Vmn1r13, Vmn1r193, Vmn1r229, Vmn1r23, Vmn1r233, Vmn1r38, Vmn1r4, Vmn1r43, Vmn1r44, Vmn1r55, Vmn1r69, Vmn1r75,
Vmn1r80, Vmn1r82, Vmn2r100, Vmn2r103, Vmn2r104, Vmn2r106, Vmn2r110, Vmn2r124, Vmn2r17, Vmn2r3, Vmn2r54, Vmn2r6, Vmn2r65, Vmn2r81, Vmn2r84, Vmn2r90, Vmn2r99, Vmp1, Vopp1, Vpreb1a, Vpreb3, Vps11, Vps13a, Vps13b, Vps13d,
Vps16, Vps18, Vps25, Vps26a, Vps26b, Vps26c, Vps28, Vps29, Vps33a, Vps33b, Vps35, Vps35l, Vps36, Vps37a, Vps37b, Vps37c, Vps37d, Vps39, Vps41, Vps45, Vps4a, Vps4b, Vps50, Vps51, Vps52,
Vps53, Vps54, Vps72, Vps8, Vps9d1, Vrk1, Vrk2, Vrk3, Vsig2, Vsir, Vsx1, Vta1, Vtcn1, Vti1a, Vti1b, Vwa1, Vwa2, Vwa3a, Vwa3b, Vwa5a, Vwa5b1, Vwa5b2, Vwa7, Vwa8, Vwc2,
Vwce, Vwf, Wac, Wapl, Wars1, Wars2, Was, Wasf1, Wasf2, Wasf3, Washc1, Washc2, Washc3, Washc4, Washc5, Wasl, Wbp1, Wbp11, Wbp1l, Wbp2, Wbp4, Wdcp, Wdfy1, Wdfy2, Wdfy3,
Wdfy4, Wdhd1, Wdpcp, Wdr1, Wdr11, Wdr12, Wdr13, Wdr17, Wdr18, Wdr19, Wdr24, Wdr25, Wdr26, Wdr3, Wdr31, Wdr33, Wdr35, Wdr36, Wdr37, Wdr38, Wdr4, Wdr41, Wdr43, Wdr44, Wdr45,
Wdr45b, Wdr46, Wdr47, Wdr48, Wdr5, Wdr53, Wdr54, Wdr55, Wdr59, Wdr5b, Wdr6, Wdr62, Wdr7, Wdr70, Wdr73, Wdr74, Wdr75, Wdr76, Wdr77, Wdr81, Wdr82, Wdr83, Wdr83os, Wdr86, Wdr89,
Wdr90, Wdr91, Wdr93, Wdr95, Wdsub1, Wdtc1, Wee1, Wfdc1, Wfdc10, Wfdc13, Wfdc21, Wfdc3, Wfdc9, Wfs1, Whamm, Whr1, Whrn, Wif1, Wipf1, Wipf2, Wipi1, Wipi2, Wiz, Wls, Wnk1,
Wnk2, Wnk4, Wnt1, Wnt10a, Wnt10b, Wnt16, Wnt2b, Wnt5b, Wnt8a, Wrap53, Wrap73, Wrn, Wrnip1, Wsb1, Wsb2, Wscd1, Wscd2, Wtap, Wtip, Wwc1, Wwc2, Wwox, Wwp1, Wwp2, Wwtr1,
Xab2, Xaf1, Xbp1, Xiap, Xirp1, Xk, Xkr4, Xkr5, Xkr6, Xkr7, Xkr8, Xkr9, Xkrx, Xlr4a, Xndc1, Xntrpc, Xpa, Xpc, Xpnpep1, Xpnpep2, Xpnpep3, Xpo1, Xpo4, Xpo5, Xpo6,
Xpo7, Xpot, Xpr1, Xrcc1, Xrcc2, Xrcc3, Xrcc4, Xrcc5, Xrcc6, Xrn1, Xrn2, Xrra1, Xtbd1, Xxylt1, Xylt1, Xylt2, Yae1d1, Yaf2, Yap1, Yars1, Yars2, Ybx1, Ybx2, Ybx3, Ydjc,
Yeats2, Yeats4, Yes1, Yif1a, Yif1b, Yipf1, Yipf2, Yipf3, Yipf4, Yipf5, Yipf6, Yipf7, Yjefn3, Yju2, Yju2b, Ykt6, Ylpm1, Yme1l1, Yod1, Ypel1, Ypel2, Ypel3, Ypel4, Ypel5, Yrdc,
Ythdc1, Ythdc2, Ythdf1, Ythdf2, Ythdf3, Ywhab, Ywhae, Ywhag, Ywhah, Ywhaq, Ywhaz, Yy1, Yy2, Zap70, Zbbx, Zbed3, Zbed4, Zbed6, Zbp1, Zbtb1, Zbtb10, Zbtb11, Zbtb12, Zbtb14, Zbtb17,
Zbtb18, Zbtb2, Zbtb20, Zbtb21, Zbtb22, Zbtb24, Zbtb25, Zbtb26, Zbtb3, Zbtb32, Zbtb33, Zbtb34, Zbtb35, Zbtb37, Zbtb38, Zbtb39, Zbtb4, Zbtb40, Zbtb41, Zbtb43, Zbtb44, Zbtb45, Zbtb47, Zbtb48, Zbtb49,
Zbtb5, Zbtb6, Zbtb7a, Zbtb7b, Zbtb8a, Zbtb8os, Zbtb9, Zc2hc1a, Zc2hc1c, Zc3h10, Zc3h11a, Zc3h12a, Zc3h12c, Zc3h12d, Zc3h13, Zc3h14, Zc3h15, Zc3h18, Zc3h3, Zc3h4, Zc3h6, Zc3h7a, Zc3hav1, Zc3hav1l, Zc3hc1,
Zc4h2, Zcchc10, Zcchc14, Zcchc17, Zcchc2, Zcchc24, Zcchc3, Zcchc4, Zcchc7, Zcchc8, Zcchc9, Zcrb1, Zcwpw1, Zdbf2, Zdhhc12, Zdhhc13, Zdhhc14, Zdhhc15, Zdhhc16, Zdhhc17, Zdhhc18, Zdhhc19, Zdhhc2, Zdhhc20, Zdhhc21,
Zdhhc23, Zdhhc24, Zdhhc3, Zdhhc4, Zdhhc5, Zdhhc6, Zdhhc7, Zdhhc9, Zeb1, Zeb2, Zer1, Zfand1, Zfand2a, Zfand2b, Zfand3, Zfand4, Zfand5, Zfand6, Zfas1, Zfat, Zfc3h1, Zfhx2, Zfhx3, Zfp1, Zfp1001,
Zfp1003, Zfp1006, Zfp1008, Zfp101, Zfp105, Zfp106, Zfp11, Zfp110, Zfp111, Zfp113, Zfp114, Zfp119a, Zfp119b, Zfp12, Zfp120, Zfp128, Zfp13, Zfp14, Zfp141, Zfp142, Zfp143, Zfp146, Zfp148, Zfp157, Zfp160,
Zfp169, Zfp174, Zfp180, Zfp182, Zfp184, Zfp185, Zfp189, Zfp2, Zfp202, Zfp207, Zfp212, Zfp213, Zfp217, Zfp219, Zfp229, Zfp235, Zfp236, Zfp239, Zfp24, Zfp248, Zfp251, Zfp26, Zfp260, Zfp263, Zfp266,
Zfp267, Zfp268, Zfp27, Zfp273, Zfp275, Zfp276, Zfp277, Zfp28, Zfp280b, Zfp280c, Zfp280d, Zfp281, Zfp282, Zfp286, Zfp287, Zfp292, Zfp3, Zfp30, Zfp300, Zfp316, Zfp318, Zfp319, Zfp322a, Zfp324, Zfp326,
Zfp329, Zfp335, Zfp341, Zfp346, Zfp35, Zfp354b, Zfp354c, Zfp358, Zfp36, Zfp365, Zfp367, Zfp369, Zfp36l1, Zfp36l2, Zfp382, Zfp383, Zfp384, Zfp385a, Zfp385b, Zfp386, Zfp39, Zfp395, Zfp397, Zfp398, Zfp40,
Zfp407, Zfp408, Zfp41, Zfp410, Zfp414, Zfp418, Zfp420, Zfp422, Zfp423, Zfp426, Zfp428, Zfp429, Zfp438, Zfp444, Zfp446, Zfp449, Zfp451, Zfp455, Zfp456, Zfp457, Zfp458, Zfp459, Zfp46, Zfp462, Zfp467,
Zfp472, Zfp473, Zfp493, Zfp507, Zfp51, Zfp511, Zfp512, Zfp512b, Zfp513, Zfp516, Zfp518a, Zfp521, Zfp523, Zfp524, Zfp526, Zfp532, Zfp536, Zfp54, Zfp541, Zfp551, Zfp553, Zfp558, Zfp560, Zfp563, Zfp566,
Zfp568, Zfp57, Zfp574, Zfp575, Zfp579, Zfp58, Zfp580, Zfp583, Zfp592, Zfp593, Zfp595, Zfp597, Zfp598, Zfp599, Zfp60, Zfp605, Zfp606, Zfp607b, Zfp608, Zfp609, Zfp61, Zfp617, Zfp619, Zfp62, Zfp622,
Zfp623, Zfp628, Zfp629, Zfp637, Zfp638, Zfp639, Zfp64, Zfp644, Zfp646, Zfp648, Zfp65, Zfp652, Zfp653, Zfp655, Zfp658, Zfp661, Zfp664, Zfp667, Zfp668, Zfp672, Zfp677, Zfp68, Zfp683, Zfp687, Zfp688,
Zfp689, Zfp69, Zfp691, Zfp692, Zfp696, Zfp7, Zfp703, Zfp704, Zfp706, Zfp707, Zfp708, Zfp709, Zfp710, Zfp712, Zfp715, Zfp719, Zfp729a, Zfp729b, Zfp738, Zfp74, Zfp740, Zfp746, Zfp747, Zfp747l1, Zfp748,
Zfp758, Zfp759, Zfp760, Zfp763, Zfp764, Zfp764l1, Zfp768, Zfp770, Zfp771, Zfp772, Zfp773, Zfp777, Zfp784, Zfp786, Zfp787, Zfp788, Zfp790, Zfp791, Zfp799, Zfp800, Zfp808, Zfp809, Zfp81, Zfp810, Zfp811,
Zfp819, Zfp82, Zfp821, Zfp825, Zfp827, Zfp830, Zfp839, Zfp84, Zfp846, Zfp85, Zfp850, Zfp853, Zfp865, Zfp866, Zfp867, Zfp868, Zfp87, Zfp871, Zfp874a, Zfp874b, Zfp879, Zfp882, Zfp90, Zfp91, Zfp92,
Zfp93, Zfp932, Zfp933, Zfp935, Zfp938, Zfp94, Zfp940, Zfp942, Zfp943, Zfp944, Zfp945, Zfp946, Zfp947, Zfp948, Zfp949, Zfp950, Zfp951, Zfp952, Zfp953, Zfp954, Zfp956, Zfp957, Zfp958, Zfp959, Zfp961,
Zfp963, Zfp971, Zfp974, Zfp975, Zfp981, Zfp984, Zfp988, Zfp994, Zfp995, Zfpl1, Zfpm1, Zfr, Zfr2, Zfx, Zfyve1, Zfyve16, Zfyve19, Zfyve21, Zfyve26, Zfyve27, Zfyve28, Zg16, Zgpat, Zgrf1, Zhx1,
Zhx2, Zhx3, Zic4, Zic5, Zik1, Zkscan1, Zkscan14, Zkscan16, Zkscan17, Zkscan3, Zkscan4, Zkscan5, Zkscan6, Zkscan7, Zkscan8, Zmat1, Zmat2, Zmat3, Zmat5, Zmiz1, Zmiz2, Zmpste24, Zmym1, Zmym2, Zmym3,
Zmym4, Zmym5, Zmym6, Zmynd10, Zmynd11, Zmynd12, Zmynd19, Zmynd8, Znfx1, Zng1, Znhit1, Znhit2, Znhit3, Znhit6, Znrd2, Znrf1, Znrf2, Znrf3, Zp1, Zpbp, Zpbp2, Zpr1, Zranb1, Zranb2, Zranb3,
Zrsr2, Zrsr2-ps1, Zscan10, Zscan12, Zscan2, Zscan20, Zscan21, Zscan22, Zscan25, Zscan26, Zscan29, Zswim1, Zswim2, Zswim3, Zswim4, Zswim5, Zswim6, Zswim7, Zswim8, Zswim9, Zup1, Zw10, Zwilch, Zwint, Zxdc,
Zyg11a, Zyg11b, Zyx, Zzef1, Zzz3
